NFIL3 (nuclear factor, interleukin 3 regulated)
Homo sapiens, ChEA3 tissue library, skin

Content: genes co-expressed with the factor in samples of this tissue

Co-expressed genes (300):
PPP1R15A, ATF3, LURAP1L, RNF223, CSRNP1, CEBPB, AP000322.53, CH507-396I9.3, CTC-559E9.9, CEBPD, DUSP8, CTD-2540L5.9, SDCBP2, AC090505.5, ITPKC, NR4A2, RAB9A, EIF4HP1, NR4A3, USP2, JUNB, OSMR, CNOT6LP1, ADM, UBAP1,
MAP1LC3B, OPTN, RASD1, C7orf57, ZFP36, LCE3E, CDKN1A, CH25H, KRT17P1, FAM151A, IL20, NRBF2, UBE2H, DEFB103A, SOWAHC, RNASE7, BNIP3L, IL1R1, LITAF, ACP7, RNF10, SLC25A25, CRB3, BCL3, MAP3K8,
TMEM45B, DEFB103B, AVPI1, GADD45B, KCTD11, RP11-480G7.2, GSX2, CBX4, KRT23, RNF39, CTD-2102P23.1, OVOL1, HNRNPA1P27, TMEM80, ASS1, FCHSD1, TPPP2, CHAC1, MEDAG, KRT17P6, HCG4B, RP11-477E3.2, ADM2, SYCN, SCX,
NWD2, AC091813.2, SESN2, BLVRB, PIM1, MBD1, FTH1, FKBP15, NR4A1, RP11-18M17.1, VEGFA, PNPLA2, RP3-461P17.6, AKR1C1, BHLHE40, HSPE1P19, CLDN17, RP11-457D20.2, MKNK2, RP11-118B18.3, NLRP10, TNRC18P1, TRPV3, IL9RP4, ZNF57,
ZDHHC9, ARC, DDIT3, KLHL29, GEM, PRSS8, ACKR3, C1RL, ZFAND3, PRSS22, FUT3, CHMP2B, CSTB, ZSWIM4, WBP2, HSPB8, KRT17, ERP44, NRSN2, AADACL4, RP11-192M23.1, PALLD, SLC6A14, AKR1C2, BTG2,
OACYLP, DNM1P34, SOCS3, LSMEM1, SCNN1D, ITPRIP, ENO1P4, TRIB1, EIF1, UNC5B, DEDD2, CALB2, PRR9, RIPOR3, SLC9A1, HCFC1R1, MAFG, RNF185, PPP2R5B, JOSD1, CCK, RP11-15B24.3, KDM6B, SDR9C7, SERPING1,
HNRNPA1P65, PLEKHM1, DHRS9, ERRFI1, NCOR1P3, TMEM238L, KLK9, CRABP2, PI4K2A, PCMTD1P2, GPR108, NAPA, TRIP10, CYP1B1, NAMPT, VN1R69P, ACTR3BP4, RP11-213G2.1, LCE4A, SLC10A6, GOLGA5, MYD88, CTB-52I2.3, CTD-2410N18.5, ABCG1,
NUPR1, HBEGF, LIPE, VPS37B, RP1-43O17.2, TOM1, C1R, RP11-219G17.6, C1GALT1P1, CYCSP32, SCAMP2, C11orf96, GPX4, SPIRE1, WASL, GCC1, PCK2, HMOX1, ALDH1L2, HSPB1, EGR1, HSPA5, GOLGA7, PLA2G2A, KCNK1,
SQSTM1, MARK2P6, ADAD1P2, LCE3D, RSPO3, NDRG1, DENND1C, RP1-258N20.3, RP11-69H7.4, UPP1, TRIM25, GARS1, RBM22P12, ST13P4, RP11-1212A22.4, EEF1A1P13, LRP11, FILIP1L, DAPP1, RRAD, NFE2L1, RBCK1, AC092628.3, ZFP2, IER2,
HADHB, ZNF777, TMEM61, CXCL12, CCDC9, LCE1B, UBALD2, CYSTM1, STK24P1, ZKSCAN8P2, CRYBG2, EHF, TMA16P2, OR10AH1P, PPARD, HNRNPA1P11, HIF1A, TRIB3, RAB11B, TPBG, NDEL1, RP11-129B9.1, STK38, TEX12, PLCXD2,
EVPLL, MAP3K10, RRAS, RNF222, AC138969.4, UBC, UBE2F, CDC34, ZC3H12A, VDR, FMOD, KLHL21, SPACA4, NRBP1, SPDYE20P, CH17-124M20.1, BZW1P1, GRB7, TMEM86A, NNMT, TSPYL2, TMED7-TICAM2, YPEL3, MCU, RP11-598P20.5,
TEAD3, RP11-546M4.1, GCOM1, MCCD1P2, PNLIPRP3, IL6, DNAJB2, IER3, ZNF185, C22orf23, MTCYBP2, TPT1, GTPBP2, PRSS12, FTH1P23, NIT1, RP11-22N12.2, TGIF1, TCP11L2, SWT1, LL0XNC01-131B10.2, CLIC5, TRBV26OR9-2, ADGRG1, RP13-483F6.2
